Mesonephron
Homo sapiens, Enrichr library Jensen TISSUES

Set type: genes or proteins expressed in a tissue or cell type
Resource: http://tissues.jensenlab.org/

Genes (19):
PTPRC, CDH5, WT1, RUNX1, ARMCX3, EMCN, MYB, SALL1, SRY, AHCTF1, IGFBP7, RPL22L1, KIT, WNT4, KDR, HOXB4, PSMA7, PAX2, CD34
